GO term: negative regulation of complement activation
Species: Homo sapiens
Database: Gene Ontology annotations
Description: Any process that stops, prevents, or reduces the frequency, rate or extent of complement activation.
Identifier: GO:0045916
Synonyms: down regulation of complement activation; down-regulation of complement activation; downregulation of complement activation; negative regulation of complement cascade
Parent terms: is a negative regulation of immune effector process; is a negative regulation of humoral immune response; is a regulation of complement activation
Regulates: negatively regulates complement activation
Child terms with annotated genes: negative regulation of complement activation, lectin pathway (2); negative regulation of activation of membrane attack complex (3); negative regulation of complement activation, alternative pathway (3); negative regulation of complement activation, classical pathway (7)
Aspect: biological process
Evidence codes: IDA direct assay; IGI genetic interaction; IMP mutant phenotype

Genes annotated directly (5):
- CD59 (CD59 molecule (CD59 blood group)): involved in, IDA PMID:11882685; IDA PMID:1698710; IDA PMID:36797260
- CR1 (complement C3b/C4b receptor 1 (Knops blood group)): involved in, IDA PMID:31862673
- CD55 (CD55 molecule (Cromer blood group)): involved in, IMP PMID:28657829; IDA PMID:6211481
- MASP1 (MBL associated serine protease 1): involved in, IDA PMID:11485744
- CLU (clusterin): involved in, IDA PMID:34667172; IDA PMID:9200695

Complexes and other annotated entities (1):
- Hsa-Mir-147-v1_3p (mature (guide)): involved in, IGI with IL1B (occurs in astrocyte; has input C3; part of response to interleukin-1; part of negative regulation of inflammatory response) PMID:29384235

Further genes annotated to more specific terms (9):
CR2, C4BPB, CD46, SERPING1, SUSD4, A2M, C4BPA, VSIG4, CR1L
